# plts-SIL-tg1+4 only

Organism: Homo sapiens
Source: Enrichr library Enrichr Users Contributed Lists 2020
Set type: gene lists contributed by users
Resource: https://maayanlab.cloud/Enrichr

Genes (29):
- APOA1 (apolipoprotein A1)
- APOE (apolipoprotein E)
- BOLA2 (bolA family member 2)
- BOLA2B (bolA family member 2B)
- CBR4 (carbonyl reductase 4)
- CTTN (cortactin)
- GRB2 (growth factor receptor bound protein 2)
- HPX (hemopexin)
- ITGB6 (integrin subunit beta 6)
- LAMTOR4 (late endosomal/lysosomal adaptor, MAPK and MTOR activator 4)
- LSM8 (LSM8 homolog, U6 small nuclear RNA associated)
- MAPK1 (mitogen-activated protein kinase 1)
- MAPK14 (mitogen-activated protein kinase 14)
- MAPRE2 (microtubule associated protein RP/EB family member 2)
- MAVS (mitochondrial antiviral signaling protein)
- MPP2 (MAGUK p55 scaffold protein 2)
- NKX3-2 (NK3 homeobox 2)
- NLRX1 (NLR family member X1)
- PDCD6 (programmed cell death 6)
- PDCL3 (phosducin like 3)
- PFAS (phosphoribosylformylglycinamidine synthase)
- PGM2 (phosphoglucomutase 2)
- SLC14A1 (solute carrier family 14 member 1 (Kidd blood group))
- SNRNP70 (small nuclear ribonucleoprotein U1 subunit 70)
- STIM1 (stromal interaction molecule 1)
- UBE2L3 (ubiquitin conjugating enzyme E2 L3)
- UBE2L5 (ubiquitin conjugating enzyme E2 L5)
- UBXN1 (UBX domain protein 1)
- VTA1 (vesicle trafficking 1)
